Phenotype: anterior lateral line placode
Species: Danio rerio
Database: ZFIN single-gene phenotypes, by affected structure or process
Description: Dorsolateral placode that gives rise to the anterior lateral line.
Identifier: ZFA:0001316
Synonyms: anterior lateral line placodes
Parent terms: is a dorsolateral placode; part of anterior lateral line system
Aspect: zebrafish anatomy

Genes whose perturbation gives this phenotype (2):
- cldn7b (claudin 7b): (absent) cldn7b<ihb255Gt/ihb255Gt> (AB) ZDB-PUB-170824-4; (decreased amount) cldn7b<ihb255Gt/+> (AB) ZDB-PUB-170824-4
- mib1 (MIB E3 ubiquitin protein ligase 1): (has extra parts of type sensory neuron) mib1<ta52b/ta52b> ZDB-PUB-970210-17
